Relations of Homo sapiens H3C15 in curated interaction databases, through Pathway Commons

H3C15 interacts with ABCB11 (IntAct) [PMID 30021884]; ACE2 (BioGRID) [PMID 36057605]; ADGB (IntAct) [PMID 30021884]; AGR2 (BioGRID) [PMID 30575818]; ANP32A (BioGRID) [PMID 29104064]; ANP32B (BioGRID) [PMID 29104064]; AP1S2 (BioGRID) [PMID 17704213]; ARID4A (BioGRID) [PMID 22247551]; ASF1A (IntAct/DIP) [PMID 26167883]; ASH2L (IntAct) [PMID 19556245]; ASXL2 (BioGRID) [PMID 20581860]; ATAD5 (IntAct) [PMID 30021884]; ATRX (BioGRID) [PMID 21666677, 21666679]; ATXN10 (IntAct) [PMID 32814053]; ATXN2L (BioGRID) [PMID 29104064]; ATXN7L3 (IntAct/BioGRID) [PMID 24981860]; AURKB (BioGRID) [PMID 20929775, 21658950, 31586073]; BAG6 (BioGRID) [PMID 22373577]; BICD2 (IntAct) [PMID 30021884]; BIRC5 (BioGRID) [PMID 20929775]; BPTF (IntAct) [PMID 21596426]; BRCA1 (BioGRID) [PMID 12419249]; BRD1 (BioGRID) [PMID 21720545]; BRD4 (BioGRID) [PMID 18500820, 31239290]; BRD7 (BioGRID) [PMID 16265664].
H3C15 interacts with BRPF1 (BioGRID) [PMID 21720545]; BTF3 (BioGRID) [PMID 33644029]; CAMK2A (IntAct/BioGRID) [PMID 31980649]; CBX2 (IntAct/DIP/BioGRID) [PMID 18927235]; CBX4 (IntAct/DIP/BioGRID) [PMID 18927235]; CBX5 (IntAct/BioGRID) [PMID 11336697, 24981860]; CBX6 (IntAct/DIP/BioGRID) [PMID 18927235]; CBX7 (IntAct/DIP/BioGRID) [PMID 18927235]; CBX8 (IntAct/DIP/BioGRID) [PMID 18927235]; CCR1 (BioGRID) [PMID 33961781]; CD81 (BioGRID) [PMID 23463506]; CDCA8 (BioGRID) [PMID 20929775]; CDK8 (BioGRID) [PMID 22379099]; CDK9 (BioGRID) [PMID 26209609]; CDKL1 (IntAct) [PMID 30021884]; CENPB (BioGRID) [PMID 29104064]; CENPV (HPRD) [PMID 11714725]; CFTR (IntAct) [PMID 36012204]; CHAF1A (IntAct/DIP/BioGRID) [PMID 21724829, 23075851]; CHAF1B (BioGRID) [PMID 21724829]; CHD4 (IntAct/BioGRID) [PMID 18485871, 28977666]; CHUK (BioGRID) [PMID 17643371]; CIT (BioGRID) [PMID 31586073]; CTBP1 (IntAct) [PMID 31041561]; CTBP2 (BioGRID) [PMID 30585266].
H3C15 interacts with CTSL (BioGRID) [PMID 21326229]; CUL4A (IntAct) [PMID 17041588]; CUL4B (BioGRID) [PMID 28225217]; CUL7 (BioGRID) [PMID 24711643]; CXXC1 (BioGRID) [PMID 18082152]; DAXX (IntAct/DIP/BioGRID) [PMID 23075851, 25416818]; DBH (IntAct) [PMID 32814053]; DCPS (BioGRID) [PMID 29478914]; DCTN5 (BioGRID) [PMID 35831314]; DDB1 (IntAct) [PMID 17041588]; DDB2 (BioGRID) [PMID 22334663]; DDRGK1 (BioGRID) [PMID 32807901]; DIAPH1 (IntAct) [PMID 30021884]; DNMT3L (BioGRID) [PMID 17687327]; DNTTIP2 (BioGRID) [PMID 12786946]; DOT1L (IntAct/BioGRID) [PMID 20203130, 21726816, 22373577]; DPF3 (BioGRID) [PMID 27402533]; DPY30 (IntAct) [PMID 19556245]; DYNC1I2 (BioGRID) [PMID 28718761]; EED (IntAct) [PMID 20974918]; EHMT2 (BioGRID) [PMID 14985713, 15269344, 21495674, 22387026]; ELK4 (IntAct/BioGRID) [PMID 31980649]; ELP1 (HPRD) [PMID 11714725]; ELP2 (HPRD) [PMID 11714725]; ELP3 (BioGRID) [PMID 11818576].
H3C15 interacts with ELP4 (HPRD) [PMID 11714725]; EP300 (BioGRID) [PMID 16096645]; EPB41L2 (BioGRID) [PMID 35831314]; ESF1 (BioGRID) [PMID 29104064]; ESR1 (IntAct/BioGRID) [PMID 31527615]; FAM193A (IntAct) [PMID 30021884]; FANCD2 (BioGRID) [PMID 31180492]; FMNL3 (IntAct) [PMID 30021884]; FN1 (BioGRID) [PMID 19738201]; FTSJ3 (IntAct) [PMID 30021884]; G3BP1 (BioGRID) [PMID 29104064]; GFAP (IntAct) [PMID 32814053]; GPR75 (HPRD) [PMID 11714725]; GTF3C4 (BioGRID) [PMID 10523658]; H1-0 (BioGRID) [PMID 35271311]; H1-1 (IntAct) [PMID 30021884]; H1-2 (IntAct) [PMID 30021884]; H1-3 (IntAct) [PMID 30021884]; H1-4 (IntAct) [PMID 30021884]; H1-5 (IntAct) [PMID 30021884]; H2AC12 (IntAct) [PMID 30021884]; H2AC14 (IntAct) [PMID 30021884]; H2AC20 (IntAct/BioGRID) [PMID 24981860, 30021884]; H2AC21 (IntAct) [PMID 30021884]; H2AC4 (IntAct/BioGRID) [PMID 27248496, 29104064, 30021884].
H3C15 interacts with H2AC8 (IntAct/BioGRID) [PMID 27248496, 29104064, 30021884]; H2AX (BioGRID) [PMID 21704408, 24981860, 29104064]; H2AZ1 (BioGRID) [PMID 28242625]; H2BC10 (BioGRID) [PMID 29104064]; H2BC12L (IntAct) [PMID 30021884]; H2BC13 (IntAct) [PMID 30021884]; H2BC14 (IntAct) [PMID 30021884]; H2BC21 (IntAct/BioGRID) [PMID 30021884, 35271311]; H2BC3 (BioGRID) [PMID 27248496]; H2BC4 (BioGRID) [PMID 29104064]; H2BC5 (IntAct) [PMID 30021884]; H2BC6 (BioGRID) [PMID 29104064]; H2BC7 (BioGRID) [PMID 29104064]; H2BC8 (BioGRID) [PMID 29104064]; H2BC9 (IntAct) [PMID 30021884]; H3-3A (IntAct/BioGRID) [PMID 24981860, 30021884, 35831314]; H3-3B (IntAct/BioGRID) [PMID 24981860, 30021884, 35831314]; H3-4 (IntAct) [PMID 30021884]; H3C1 (BioGRID) [PMID 24981860]; H3C10 (BioGRID) [PMID 24981860]; H3C11 (BioGRID) [PMID 24981860]; H3C12 (BioGRID) [PMID 24981860]; H3C2 (BioGRID) [PMID 24981860]; H3C3 (BioGRID) [PMID 24981860]; H3C4 (BioGRID) [PMID 24981860].
H3C15 interacts with H3C6 (BioGRID) [PMID 24981860]; H3C7 (BioGRID) [PMID 24981860]; H3C8 (BioGRID) [PMID 24981860]; H4C1 (IntAct/DIP/BioGRID) [PMID 21596426, 23075851, 26167883, 27248496, 29104064, 30021884 and 1 more]; H4C11 (IntAct/DIP/BioGRID) [PMID 21596426, 23075851, 26167883, 27248496, 29104064, 30021884 and 1 more]; H4C12 (IntAct/DIP/BioGRID) [PMID 21596426, 23075851, 26167883, 27248496, 29104064, 30021884 and 1 more]; H4C13 (IntAct/DIP/BioGRID) [PMID 21596426, 23075851, 26167883, 27248496, 29104064, 30021884 and 1 more]; H4C14 (IntAct/DIP/BioGRID) [PMID 21596426, 23075851, 26167883, 27248496, 29104064, 30021884 and 1 more]; H4C15 (IntAct/DIP/BioGRID) [PMID 21596426, 23075851, 26167883, 27248496, 29104064, 30021884 and 1 more]; H4C16 (IntAct/DIP/BioGRID) [PMID 21596426, 23075851, 26167883, 27248496, 29104064, 30021884 and 1 more]; H4C2 (IntAct/DIP/BioGRID) [PMID 21596426, 23075851, 26167883, 27248496, 29104064, 30021884 and 1 more]; H4C3 (IntAct/DIP/BioGRID) [PMID 21596426, 23075851, 26167883, 27248496, 29104064, 30021884 and 1 more]; H4C4 (IntAct/DIP/BioGRID) [PMID 21596426, 23075851, 26167883, 27248496, 29104064, 30021884 and 1 more]; H4C5 (IntAct/DIP/BioGRID) [PMID 21596426, 23075851, 26167883, 27248496, 29104064, 30021884 and 1 more]; H4C6 (IntAct/DIP/BioGRID) [PMID 21596426, 23075851, 26167883, 27248496, 29104064, 30021884 and 1 more]; H4C7 (IntAct) [PMID 30021884]; H4C8 (IntAct/DIP/BioGRID) [PMID 21596426, 23075851, 26167883, 27248496, 29104064, 30021884 and 1 more]; H4C9 (IntAct/DIP/BioGRID) [PMID 21596426, 23075851, 26167883, 27248496, 29104064, 30021884 and 1 more]; HDAC1 (IntAct) [PMID 18485871]; HDAC2 (IntAct) [PMID 18485871]; HDAC9 (BioGRID) [PMID 12590135]; HDGFL2 (BioGRID) [PMID 21720545]; HIRA (BioGRID) [PMID 21724829]; HMGA1 (IntAct) [PMID 30021884]; HMGA2 (BioGRID) [PMID 36835656].
H3C15 interacts with HMGB1 (IntAct/BioGRID) [PMID 29721183]; HMGN2 (IntAct) [PMID 30021884]; HMGN5 (BioGRID) [PMID 35271311]; HNF4A (BIND) [PMID 14988562]; HNRNPF (BioGRID) [PMID 29104064]; HNRNPH1 (BioGRID) [PMID 29104064]; HSPA1A (BioGRID) [PMID 29104064]; HSPA1B (BioGRID) [PMID 29104064]; HSPA7 (IntAct/BioGRID) [PMID 29104064, 30021884]; HSPA8 (BioGRID) [PMID 29104064]; HTATSF1 (BioGRID) [PMID 29104064]; HTT (IntAct) [PMID 32814053]; ICAM1 (BioGRID) [PMID 23463506]; IFNGR1 (BioGRID) [PMID 21689637]; IGSF8 (BioGRID) [PMID 23463506]; INCENP (BioGRID) [PMID 20929775]; ING1 (BioGRID) [PMID 18533182]; ING4 (BioGRID) [PMID 18381289]; ITGA4 (BioGRID) [PMID 22623428]; JADE1 (BioGRID) [PMID 19187766]; JAK2 (BioGRID) [PMID 21689637]; JPH3 (IntAct) [PMID 32814053]; KAT2A (BioGRID) [PMID 16096645]; KAT2B (BioGRID) [PMID 11818576, 22100137]; KAT5 (BioGRID) [PMID 21668587, 22081016].
H3C15 interacts with KAT6A (BioGRID) [PMID 20581860]; KDM1A (BioGRID) [PMID 15620353, 17687328, 34079125]; KDM2A (BioGRID/HPRD) [PMID 16362057, 21251613]; KDM2B (IntAct/BioGRID) [PMID 24981860]; KDM3A (BioGRID) [PMID 16603237]; KDM4A (IntAct) [PMID 23219879]; KDM4B (IntAct) [PMID 23219879]; KDM4C (IntAct/BioGRID) [PMID 21575637, 23219879]; KDM5A (BioGRID) [PMID 17320161]; KDM5C (BioGRID) [PMID 17320160, 17320161, 17468742]; KDM6A (BioGRID) [PMID 21575637]; KIF14 (BioGRID) [PMID 31586073]; KIF20A (BioGRID) [PMID 31586073]; KIF3A (IntAct) [PMID 30021884]; KMT2A (IntAct/BioGRID) [PMID 19556245, 21726816]; KMT2B (BioGRID) [PMID 22266653]; KMT2C (BioGRID) [PMID 12482968, 22266653]; KMT2D (BioGRID) [PMID 22266653]; KPNA5 (IntAct) [PMID 22810585]; LALBA (BioGRID) [PMID 12888554]; LAMA2 (IntAct) [PMID 30021884]; LIN28A (IntAct) [PMID 34816099]; LMNA (IntAct) [PMID 20580717]; LRBA (IntAct) [PMID 30021884]; MACROH2A1 (BioGRID) [PMID 24981860].
H3C15 interacts with MAP4K4 (BioGRID) [PMID 35271311]; MAPK14 (HPRD) [PMID 11714725]; MAST2 (IntAct) [PMID 30021884]; MCM2 (IntAct/DIP/BioGRID) [PMID 25963833, 26167883, 35831314]; MCM5 (BioGRID) [PMID 25963833]; MECOM (BioGRID) [PMID 30462309]; MECP2 (BioGRID) [PMID 12427740, 21278419]; METTL14 (BioGRID) [PMID 29507755]; MPHOSPH8 (BioGRID) [PMID 35831314]; MRPS9 (IntAct) [PMID 30021884]; MSL2 (BioGRID) [PMID 21726816]; MTA1 (BioGRID) [PMID 22294699]; MTA2 (IntAct/BioGRID) [PMID 18485871, 35831314]; MYC (BioGRID) [PMID 36424410]; MYH10 (BioGRID) [PMID 35831314]; MYLK2 (IntAct/BioGRID) [PMID 31980649]; NANOG (BioGRID) [PMID 26687479]; NAP1L1 (BioGRID) [PMID 29104064]; NAP1L4 (BioGRID) [PMID 11073993, 29104064]; NASP (IntAct/BioGRID/HPRD) [PMID 16189514, 29104064, 32296183]; NCBP1 (IntAct) [PMID 32960270]; NCK1 (BioGRID) [PMID 35271311]; NCL (BioGRID) [PMID 29104064]; NCOA6 (BioGRID) [PMID 12482968]; NDUFV2 (IntAct) [PMID 32814053].
H3C15 interacts with NECAP1 (BioGRID) [PMID 35271311]; NEIL1 (IntAct) [PMID 30021884]; NFXL1 (BioGRID) [PMID 29104064]; NOC2L (IntAct) [PMID 16322561]; NOP2 (IntAct) [PMID 30021884]; NOS3 (IntAct) [PMID 32814053]; NPM3 (BioGRID) [PMID 29104064]; NR2C2 (BioGRID) [PMID 30463901]; NRAS (BioGRID) [PMID 30639242]; NRDC (BioGRID) [PMID 22294699]; NSD2 (BioGRID) [PMID 21720545]; NUCKS1 (BioGRID) [PMID 35271311]; NUMA1 (BioGRID) [PMID 35271311]; OBSL1 (BioGRID) [PMID 24711643]; OPA3 (IntAct) [PMID 30021884]; OPTN (IntAct) [PMID 32814053]; P4HB (BioGRID) [PMID 29104064]; PADI4 (BioGRID) [PMID 15339660]; PALD1 (IntAct) [PMID 30021884]; PARP1 (BioGRID) [PMID 35271311]; PARP3 (IntAct/BioGRID) [PMID 17353931, 30021884]; PCNA (BioGRID) [PMID 22387026]; PDHA1 (IntAct/BioGRID) [PMID 29128334]; PDIA3 (BioGRID) [PMID 29104064]; PHAX (IntAct/BioGRID) [PMID 26496610].
H3C15 interacts with PHF2 (BioGRID) [PMID 22294699]; PHF21A (BioGRID) [PMID 17687328]; PHIP (BioGRID) [PMID 29089422]; PIAS1 (BioGRID) [PMID 34537242]; PIM1 (BioGRID) [PMID 17643117]; PKM (IntAct) [PMID 24606918]; PKN1 (BioGRID) [PMID 18066052]; PLEKHA4 (BioGRID) [PMID 31091453]; PML (BioGRID) [PMID 34795231]; POU5F1 (BioGRID) [PMID 26687479]; PRC1 (BioGRID) [PMID 31586073]; PRDM1 (BioGRID) [PMID 14985713]; PRDM16 (BioGRID) [PMID 30462309]; PRKAB2 (IntAct) [PMID 24625528]; PRKACB (BioGRID) [PMID 34244791]; PRKCB (IntAct/BioGRID) [PMID 31980649]; PRKN (BioGRID) [PMID 35256949]; PRMT6 (BioGRID) [PMID 18077460, 18079182, 23349634]; PTMA (HPRD) [PMID 8814229]; PWWP3A (BioGRID) [PMID 21720545]; RAD18 (IntAct/BioGRID) [PMID 24981860, 31076518]; RALBP1 (IntAct/BioGRID) [PMID 31980649]; RANGAP1 (BioGRID) [PMID 35831314]; RBBP4 (BIND/IntAct/HPRD) [PMID 12628926, 18485871]; RBBP5 (IntAct/BioGRID) [PMID 12482968, 19556245].
H3C15 interacts with RBBP7 (IntAct/BioGRID) [PMID 18485871, 29104064]; RC3H1 (BioGRID) [PMID 30209976]; RERE (BioGRID) [PMID 18451879]; REST (BioGRID) [PMID 27976729]; RIOK1 (BioGRID) [PMID 21081503]; RMDN1 (BioGRID) [PMID 24981860]; RNF123 (BioGRID) [PMID 29676528]; RNF20 (BioGRID) [PMID 21443952]; RNF4 (BioGRID) [PMID 24714598, 29180619]; RPS23 (BioGRID) [PMID 35831314]; RPS6KA3 (IntAct/BioGRID) [PMID 31980649]; RPS6KA5 (BioGRID) [PMID 15010469]; RRP8 (IntAct) [PMID 18485871]; RRS1 (IntAct) [PMID 30021884]; RSF1 (BioGRID) [PMID 29104064]; RUVBL2 (BioGRID) [PMID 35271311]; SAMD14 (IntAct) [PMID 30021884]; SET (BioGRID) [PMID 29104064]; SETD1A (BioGRID) [PMID 22266653]; SETD1B (BioGRID) [PMID 22266653]; SETD7 (HPRD) [PMID 16415881]; SETDB1 (BioGRID) [PMID 11959841]; SIRT1 (IntAct) [PMID 18485871]; SLC16A11 (IntAct) [PMID 28666119]; SLFN11 (BioGRID) [PMID 33536335].
H3C15 interacts with SLITRK3 (IntAct) [PMID 30021884]; SMARCA4 (BioGRID) [PMID 17274598]; SMARCA5 (BioGRID) [PMID 35831314]; SMC2 (BioGRID) [PMID 21633354]; SMYD2 (BioGRID) [PMID 21678921]; SNCA (IntAct/BioGRID) [PMID 16959795, 32814053]; SPIN1 (BioGRID) [PMID 29104064]; SSRP1 (BioGRID) [PMID 29104064, 35271311]; STAT1 (BioGRID) [PMID 21689637]; STAT6 (HPRD) [PMID 11509556]; SUV39H1 (IntAct/BioGRID) [PMID 14985713, 18485871]; SUZ12 (IntAct/BioGRID) [PMID 24981860]; SYNJ2 (IntAct) [PMID 30021884]; TAAR3P (IntAct) [PMID 30021884]; TAF1B (BioGRID) [PMID 17179179]; TANK (IntAct/BioGRID) [PMID 30561431]; TBL1X (BioGRID) [PMID 12628926]; TOMM70 (IntAct) [PMID 36217030]; TRIM67 (BioGRID) [PMID 36215168]; UBE2A (BioGRID) [PMID 24981860]; UBR7 (BioGRID) [PMID 29104064]; UBTF (BioGRID) [PMID 29104064]; UFL1 (BioGRID) [PMID 32807901]; UHRF1 (BioGRID) [PMID 21489993, 22294699, 22837395, 23022729]; VCAM1 (BioGRID) [PMID 19738201].
H3C15 interacts with VCP (BioGRID) [PMID 35831314]; VIRMA (BioGRID) [PMID 29507755]; VPS33B (BioGRID) [PMID 29778605]; VRK1 (BioGRID) [PMID 17938195]; WDHD1 (BioGRID) [PMID 21725360]; WDR5 (IntAct) [PMID 17041588, 19556245]; WDR76 (BioGRID) [PMID 27248496, 31353912]; XIST (BioGRID) [PMID 12419249]; YWHAQ (BioGRID) [PMID 18059471]; ZC3H18 (IntAct/BioGRID) [PMID 29298432]; ZRANB1 (BioGRID) [PMID 35944360]; ZRANB3 (IntAct) [PMID 30021884].
H3C15 is affected by double-stranded DNA (IntAct) [PMID 14681455, 26694698].
H3C15 is in a complex with H2AC4 (IntAct) [PMID 14681455, 26694698]; H2AC8 (IntAct) [PMID 14681455, 26694698]; H2BC11 (IntAct) [PMID 14681455, 26694698]; H4C1 (IntAct) [PMID 14681455, 26694698]; H4C11 (IntAct) [PMID 14681455, 26694698]; H4C12 (IntAct) [PMID 14681455, 26694698]; H4C13 (IntAct) [PMID 14681455, 26694698]; H4C14 (IntAct) [PMID 14681455, 26694698]; H4C15 (IntAct) [PMID 14681455, 26694698]; H4C16 (IntAct) [PMID 14681455, 26694698]; H4C2 (IntAct) [PMID 14681455, 26694698]; H4C3 (IntAct) [PMID 14681455, 26694698]; H4C4 (IntAct) [PMID 14681455, 26694698]; H4C5 (IntAct) [PMID 14681455, 26694698]; H4C6 (IntAct) [PMID 14681455, 26694698]; H4C8 (IntAct) [PMID 14681455, 26694698]; H4C9 (IntAct) [PMID 14681455, 26694698].